Organism: Homo sapiens
Source: ChIP-Atlas target genes
Method: ChIP-seq peaks within 1 kb of the transcription start site, averaged over public experiments; at most 1,000 genes are listed

Genes ranked by mean peak score (210):
GPR137, BAD, NUDT3, SLC39A10, DAGLA, MTRNR2L8, EPC2, STRBP, SEPTIN7, DICER1, ALDH18A1, WDTC1, MTRNR2L2, H4C2, EEF1A1, SLC25A25, NAIF1, EIF4G2, HNRNPA2B1, MSH4, CBX3, DDX17, MSMO1, H4C8, RCC1,
H4C15, H4C14, ADARB1, XPO7, GSK3B, ZBTB37, H4C5, H4C4, H2BC12, H2AC12, NPM1, SRSF3, H4C9, RPS2, H2AC11, C12orf57, H4C12, H4C3, H1-2, MTRNR2L9, MRPS18B, H3C2, TRAF7, RPSA, UBC,
SRSF7, GABARAP, PFN2, H2BC8, H2AC8, H4C11, H3C15, H3C14, H2AC19, H2AC18, H2BC21, H2AC21, H2AC20, TUBA1B, OAZ1, H2BC4, H2AC6, TEDC1, ZC3H10, TAF1D, BKGD, FLOT1, H2BC11, CEMP1, SLC3A2,
MAP3K1, H3C13, BAIAP2L2, RPL15, NKIRAS1, SPATC1L, H3C4, H2BC7, H2AC7, SIVA1, CUL7, PCIF1, DDX42, CCDC47, HMGA1, CSKMT, C11orf98, ARFGAP2, PMS1, ORMDL1, EIF4A2, SYCE2, ACTB, EIF4A1, FUS,
MBD2, POMZP3, H2BC18, UCKL1, POLDIP3, RPL5, PRDX1, FOSL1, RPL32, CEP43, RGPD2, RGPD1, CDKN1A, NPB, MOV10, SLCO4A1, TLCD1, NAT10, RPL3, TM9SF1, RPL36A-HNRNPH2, RPL36A, BTK, VPS52, RPS18,
H2BC15, H2AC15, COCH, PRKRIP1, SLC33A2, TNFRSF6B, MAT2A, H3-3B, HSP90AB1, CALM2, DNAJC9, HEXIM1, TUBB, PPIA, H2AZ1, HNRNPH1, RPL22L1, HMGB2, RPL10, H2BC17, H2AC17, TMEM179B, RPL6, RPL11, PHF12,
BCLAF1, TBCD, ZNFX1, TCEA2, WASF2, PABPN1, RPL41, NARF, SETD5, DCXR, PBLD, HNRNPH3, PCK2, NRL, H1-4, LZTR1, HSPA8, NUP205, LRRC73, IQSEC3, H2BC12L, CACYBP, H3C10, RPL27A, GGA2,
SINHCAF, RPLP0, RPL10A, MMP24OS, MMP24-AS1-EDEM2, H4C1, SLC35H1, RPS3, RPS23, DDAH2, ATP6AP1L, DALRD3, USP49, H3C7, H2BC5, GAPDH, SGSM3, SART1, CST3, BCAR1, GCAT, RABGGTA, CISD3, RPS15, MRPL40,
HIRA, ALG1, PPP1R35, ING5, BSCL2, ZKSCAN2, DECR2, ARL6IP4, SLC25A10, RPS27

Factor: SNRNP70 (small nuclear ribonucleoprotein U1 subunit 70)
